Set: regulation of keratinocyte proliferation
Species: Homo sapiens
Database: Harmonizome dataset GO Biological Process Annotations 2025
Description: Any process that modulates the rate, frequency or extent of keratinocyte proliferation. Keratinocyte proliferation is the multiplication or reproduction of keratinocytes, resulting in the expansion of a cell population. (Gene Ontology, GO_0010837)
Link: http://amigo.geneontology.org/amigo/term/GO:0010837
Set type: biological process
Association: gene-biological process associations from curated gene annotations
Measurement: association by literature curation

Genes (28):
- FGF7 (fibroblast growth factor 7)
- MBD4 (methyl-CpG binding domain 4, DNA glycosylase)
- REG3A (regenerating family member 3 alpha)
- NOTCH2 (notch receptor 2)
- EPB41L4B (erythrocyte membrane protein band 4.1 like 4B)
- CASK (calcium/calmodulin dependent serine protein kinase)
- MDK (midkine)
- TGM1 (transglutaminase 1)
- SNAI2 (snail family transcriptional repressor 2)
- CRNN (cornulin)
- CDH15 (cadherin 15)
- GPR15LG (G protein-coupled receptor 15 ligand)
- REG3G (regenerating family member 3 gamma)
- SRSF6 (serine and arginine rich splicing factor 6)
- KLF9 (KLF transcription factor 9)
- LRG1 (leucine rich alpha-2-glycoprotein 1)
- VDR (vitamin D receptor)
- FGFR2 (fibroblast growth factor receptor 2)
- ZFP36L1 (ZFP36 like 1 zinc finger CCCH-type)
- AREG (amphiregulin)
- PTPRK (protein tyrosine phosphatase receptor type K)
- OVOL2 (ovo like zinc finger 2)
- EXTL3 (exostosin like glycosyltransferase 3)
- FGF10 (fibroblast growth factor 10)
- STXBP4 (syntaxin binding protein 4)
- PRKD1 (protein kinase D1)
- ZFP36 (ZFP36 zinc finger CCCH-type)
- EPPK1 (epiplakin 1)
